Transcription factor: HBP1 (HMG-box transcription factor 1)
Organism: Homo sapiens
Source: TFLink, small- and large-scale evidence (part 2 of 3)

Targets, continued:
ESYT3, YIPF7, RND2, SRA1, MRPL33, DCXR, PLSCR3, TRAPPC13, CYB5A, TICAM1, ATP6V1G2-DDX39B, RBMXL1, GIT2, CCDC7, HDLBP, SCAMP4, STX12, EZR, PIEZO1, HJURP, HNRNPUL2-BSCL2, IGFL4, NCOA4, SH2D2A, C5orf34,
LSR, NEU4, PROSER1, ALKBH4, NEIL3, PPRC1, DOLK, SLC25A11, STAT1, IGF2R, MYCL, ANGPTL8, ATAD2B, ATP2B4, TMEM126A, GSX1, CCNE2, NICOL1, CINP, STIMATE, SUPT16H, GPR146, GCN1, FARP1, METTL23,
TNRC6B, PMPCA, PWWP2B, FAM149B1, ZNF284, CENPW, UBE2C, TMEM67, DISP2, SUN5, DNAAF2, PTEN, PEX1, TTC19, YJU2B, ZNF552, ZBTB5, SMARCA5, PIGM, ZSCAN30, EXOSC4, TCAF1, NCLN, COMMD6, BICD2,
PSME3, ENKUR, NT5DC3, RPS17, LRRC46, CCT2, TAFA2, SEC24B, OAS3, STARD3NL, NBPF11, KBTBD6, KIFC2, ZNF17, PLCB1, NIPSNAP3A, LIG1, RPP21, SERPINF1, MIA2, BAZ1B, APTX, CHEK2, COX19, CLCNKA,
CREBL2, TCIM, LZIC, RRP15, EARS2, SLC3A2, TENT5C, SUMF2, HBP1, SMAD4, TTC6, PDCD11, PRKN, ATP5PF, PDCD2, NUAK2, LGALS3BP, DNER, CDK5RAP1, MIPEP, NFKBIZ, ZNF394, RPS13, GPI, DENND1A,
MIA3, EIF3J, LSM2, ZNF397, CRTAP, SULT6B1, SOS2, RMP64, CD151, ACTR2, COX7C, CTNNA1, STX10, MAPK8, ZBTB6, DDX24, CAPRIN1, RPUSD2, SDCCAG8, STIMATE-MUSTN1, TTC27, KIAA1586, ZNF226, DEPDC5, SQSTM1,
RBM15, UBAC2, PDK3, GFER, CDK5R1, MED12L, SPR, STX4, HYPK, RTN4IP1, STK11IP, EMC8, PSMA5, PIM3, NUDT17, ARCN1, DDX23, ARFRP1, SMIM30, BCL9L, GIPC2, PPP4R3B, ZBED11, ISCU, H1-10,
SCAF4, SSUH2, STARD4, SLC25A13, COPG2, MTHFR, OAZ1, ACTL6A, TLE1, ABHD3, XPNPEP3, WIZ, VPS28, GRPEL2, KIF13A, CHKB-CPT1B, DEK, KIF20A, CNOT1, FAM227A, EXD3, GJB1, EVPL, SIX5, TRIP4,
GAB1, TMEM42, LARP4B, CYP2W1, PIGP, ZNF564, GADD45GIP1, ADAR, PRAG1, TRIM71, RTTN, C5, EXD1, KBTBD3, TSR1, ACTR10, SIPA1, PIGO, ENAH, POC1B, GATM, DOCK4, CCDC38, PPY, FZD1,
DEDD, PITPNC1, POLR3E, LCTL, PIGK, CDCA8, UPP2, FN3K, TIMELESS, ONECUT2, PNP, TMEM38A, CYLD, KICS2, SUV39H1, NPPB, SGK2, COPS2, NECTIN2, SLC49A4, NSUN3, TTC14, CD72, SPHK2, HS1BP3,
PPHLN1, RPS19BP1, NPM1, UQCC6, UBE2F-SCLY, SMPD3, CELSR3, EIF4EBP3, CNTNAP5, SARNP, SMC2, YIPF3, VAT1, SMOX, COPS4, HMBOX1, FASTKD4, KLC1, TAF2, ZMAT3, CALR3, CCDC157, LIPT1, DCTN3, ILF3,
ALOXE3, RPL27A, ITPRID2, C2orf76, ACTL6B, CCL27, TMEM250, XRCC6, LAMC1, EVI5L, DOLPP1, ETNK1, HMGXB4, EFNA1, CPLX3, YIF1A, RTCB, DLG1, MLXIPL, SMLR1, CEP170, RC3H2, OTUD6B, ZCCHC14, RXFP4,
ACSL4, UROS, A1BG, TLL2, MTDH, C2, MTBP, NEDD1, KIF9, AMER1, RPS3A, SLIRP-OT1, COG8, COA4, STXBP4, PDXP, NIT1, NUP188, ERH, MYD88, NOP2, TMEM183A, PET100, JUN, NUP88,
CES1, MOB3A, ZNF792, CCDC138, BET1, ATAT1, ZNF773, EIF2B3, INPP5D, GLRX3, GEMIN2, SHMT1, CHML, PNN, AMPD3, ZFR, MRPS30, SLC44A4, GVQW3, PDZK1IP1, KPNA3, RPS8, TBC1D23, ST3GAL1, C2orf68,
USP8, BSN, MPV17L, NT5DC2, SERPINB9, VPS11, PPARA, VIL1, CACTIN, PLCXD1, ABHD16A, MACROD1, PCSK9, NAIF1, NAPG, BCAS2, TNFRSF10C, OTULIN, STOML2, YTHDC1, MLF2, TMEM178B, CKAP2, CLASRP, TNFRSF1A,
ANKRD13D, DUSP8, CDC123, STARD3, GSDMA, DDIT4, DPF3, PPP1R3G, REN, DLGAP4, GSK3B, CEP20, REPIN1, TOMM34, RSPRY1, ALG3, POLR2C, ZNF256, ZBTB17, CTBS, KNSTRN, ITFG2, PLAGL2, RPF2, SLC61A1,
RTN3, RBM3, TMEM87A, RDX, BCL2L11, C5orf15, NFKB2, PAQR4, ANKRD6, PHF7, BBS9, TFAM, ARHGEF18, TBL3, NDUFAF8, STAT2, CYP4F3, ZNF138, NFIL3, RWDD2B, SRD5A1, CEP126, INPP5A, NOL7, ZNF430,
RYBP, RFT1, SP3, EXT1, ZNF781, HPF1, LRRD1, PPAN, ACVR1B, TESK1, MAP3K9, NPTN, NDC80, IFI35, PIP4K2B, ACKR2, SNAP29, HSPE1-MOB4, FAM161B, EP300, ACSL5, ZNF512B, CMC2, PHF3, CDCA4,
ORC5, ZNF823, RMND1, TRAF2, MTX1, KIN, AFF4, ABHD14B, RIN2, FUNDC1, DUSP10, TRUB2, SF3B4, AP1AR, MED17, RAB8B, UQCR10, CHMP1B, HLTF, ZNF888, LRIG3, GARNL3, KCTD16, IFT20, UQCC1,
ITIH3, FBXL3, MKNK1, YME1L1, WDR46, C16orf95, AP1G1, ZNF282, VGF, GTF3C2, UNC80, C20orf96, RAD51AP2, PTGES3, SETDB2, RBM10, PAN2, VPS16, DUSP12, KRIT1, CKAP5, SETD2, GLYCTK, SPHK1, POLR2G,
VCP, TK2, RLIG1, ZNF625-ZNF20, TREX2, LHFPL5, EXOG, PPP2R5A, BMPR2, STOML1, PPP1R16A, HRH3, DFFB, KEAP1, FNIP2, GNPNAT1, WDR4, YPEL5, CRPPA, PYGB, SYNCRIP, MBNL2, SLC19A2, ACP1, RGS5,
PIBF1, GLB1L3, LARP1B, XPC, MYO5C, DUT, THAP6, IFT52, AFG3L2, IL17RC, COX7A2, PSMG1, CNIH4, LRP11, BRAF, GTPBP3, MRM1, IER5L, NOSIP, MYADM, HARBI1, DCAF5, HADHA, ATG12, ABCA2,
ARRDC3, TSFM, RRM2, UBE2A, APEX2, AASDH, ZDHHC3, PEBP4, FAU, MCM7, MAPK14, VPS18, ACTB, HRAS, ARHGEF7, OXTR, SH3BP1, UNC13B, BLOC1S4, SPI1, TASOR2, SNF8, LETMD1, UBIAD1, DENND6A,
BRSK1, NEURL4, SWSAP1, TMEM41B, COL4A5, GDPD1, TBL2, RAF1, STARD6, ZFP36L2, PHLDB1, UBL3, ATG16L2, FBXO44, ANKRD18A, RAB40B, PSMG3, RBKS, RPGR, RAB3C, EPB41L4B, MTHFD1L, DONSON, GSR, EIF2S2,
SORD, LRRC8A, DIS3L2, MAPK3, MIF4GD, CCDC186, VTI1B, CCDC117, RNF13, TIAL1, ACTA2, FAM229B, CDK5, EIF4EBP2, DSN1, TRAK1, ARHGAP22, ANP32E, RSRP1, PMPCB, DHFR2, DPH6, CENPS, TNS3, SMARCAD1,
TSHZ1, RRS1, PRPF40A, CCNT1, LMNA, NR3C1, SLC9A5, BOD1, EIF2B1, MTA3, COG1, ENO3, TVP23C, MYH10, CFAP69, PLEKHB2, KIF23, ZNF345, TRIM26, ARFGEF3, AGPAT5, CCDC28A-AS1, BCL2L1, CEP43, ATP13A3,
UBE2O, TYSND1, DDX1, DNTTIP2, PFDN1, BEND3, FASTKD5, SART3, ATP6AP1, GRSF1, TINF2, WDR48, MRPS12, TUBG2, PRELID2, DNAJC10, AXIN2, CASP10, MYSM1, ZNF649, ANKRD42, TEX38, BMP8A, FGG, CFAP20,
ATPAF1, VPS51, URGCP, PPFIA1, ZNF410, ILK, POU6F1, GCC2, KAT5, ST20, CIAO1, CLTA, RBM19, KAT14, DUSP28, ABCB8, UBE3C, PPM1F, WDR33, WDR74, PA2G4, DCAF8, NUS1, MEAF6, SERGEF,
ARL8B, UBE2M, EEF1AKMT4, GTPBP8, KATNBL1, POMT2, THOP1, OBI1, PPIP5K2, IDUA, LYSET, TMEM169, KLHDC4, H1-0, SAV1, CD276, MARCHF6, NANOS1, SPMIP6, ARID2, ATF2, FIBP, TRMT44, PRNP, RITA1,
EXOSC2, ILRUN, LGALS8, AP3B2, EEF1AKMT2, TCP11L1, IDH3A, ABL1, CCNL1, USP53, FIMP1, NOP58, NUDCD1, RFC4, NKTR, DENND4A, KCNJ11, TSPYL1, SOD1, EIPR1, PLD6, ZNF543, PRMT5, ANKRD17, ZNF461,
ZYG11B, RAPGEF1, NR1D1, VPS50, HNRNPA3, UTP15, CST9, PDCD7, BIRC3, RDH10, SFT2D2, CFAP68, NIPA2, COPS7A, OSBPL8, ZNF697, COA1, CDK19, SYNJ2BP-COX16, HP1BP3, HDAC4, PEX12, MAP1B, TMEM184A, GHRL,
CPSF4, FYCO1, TPD52L2, DIXDC1, MRPL58, FGFR4, SLC27A4, TMEM128, CDH15, AXDND1, DNAJB4, GRIN2C, RBM48, VARS1, FRYL, ZNF813, HDAC5, HSF2, PDCD10, PSD, FYB2, SAFB, MRPS34, GSDMD, ESS2,
ZFP30, SYNRG, SLC12A9, ITGB2, ZFTRAF1, DBNDD2, RGL2, VRK1, ABCF2, MAP4K1, UXS1, TMEM126B, PFDN5, WTAP, SRRM5, TMEM18, TP53BP2, NPTXR, NUDT2, FUT4, GTF2F2, CCDC3, OCIAD1, PSMD3, YWHAG,
AKAIN1, KDM7A, DLL3, NUDT5, ADCY6, CALM3, TCEA1, PPP1R42, WNK1, RCCD1, DDX19A, TICRR, TTC12, SUCLA2, ZNF181, RHOG, PSMA1, KHDC4, MRPL49, ZNF500, ZNF280D, MTF2, PABPC1, FUZ, POC1B-GALNT4,
MAP1LC3B, DCLRE1A, RNF6, DDA1, CDC25C, TWF1, RCAN1, WASL, UFD1, ASNSD1, CAPN15, TOMM20, POGLUT1, MYH9, CFTR, GNG7, FAM20B, TSR2, UBE2J2, INTS15, TMEM91, RCHY1, ZNF576, CHFR, TAOK3,
SELENOK, MED14, THOC1, MRPS9, CSKMT, TIMP2, FADS2, TAP1, SPAG8, TXNL1, CC2D2B, SH3PXD2A, MRE11, STN1, CISD1, TTI2, IKBIP, TMEM25, MYLIP, GCLM, PDAP1, FERMT1, ZNF202, FOXN2, SPPL2B,
MMADHC, GXYLT1, EIF1AY, CFAP206, TMEM217, KLB, SRP68, G6PD, ASCC3, RTEL1-TNFRSF6B, SEH1L, TP53BP1, CELF1, RERE, PDGFB, VMP1, MED13, E2F7, SUFU, ZBTB42, SELENOS, NRP1, CORO2A, AGPAT1, ANAPC16,
IDI1, LSM7, TRAPPC6B, TMEM115, TADA3, POU4F2, SAMD14, GTPBP1, NOL8, ZBTB40, TICAM2, IQANK1, SBNO2, DDX47, NDUFAB1, MPND, DIABLO, CCDC43, DLEU1, TMEM208, SEPTIN7, LIPG, SSRP1, ELOF1, PSEN1,
C1orf174, PRKD3, KDM5B, SLF1, PEPD, LEPR, ATP5MGL, SMIM12, GDI2, AGTPBP1, DALRD3, ENTPD2, PDE4A, GOSR2, C21orf91, MALT1, BNIP1, HMGB2, ZNF446, CCND2, CFAP36, PSORS1C1, COMMD2, DDX41, ATP6V1G2,
ARHGEF16, ANKRD62, ZNF16, GTF3C5, SRSF10, FBRS, PYROXD1, FDXR, STARD9, AKT1, NXT1, JARID2, KRCC1, ATP5F1A, MRPL19, MTERF4, HOOK1, PUS1, CASP8, PC, URM1, STX3, ZNF615, RPL3, AMD1,
BUD31, EXOC3, FKBP9, POLR3K, TMEM116, PPP1R21, TM7SF3, DPM3, MRPL13, SHFL, MAGI3, COX18, TEX22, DGAT1, TCHP, DNAJC16, CLDN16, MRPL18, RBM23, CEP57, SRGAP1, COQ8B, COP1, KIF3B, ZNF691,
DNAJC1, EZH2, ADSS1, SLC6A9, EIF3A, NCAPD2, CREB3L2, SLC45A4, PAWR, GGPS1, HSPH1, MDH2, GPSM3, MCRIP2, MASTL, INIP, MRPL53, NT5C3B, C18orf21, KLF16, REV1, ZFP91-CNTF, KAT2A, MTFR2, NINJ1,
HSPE1, ABT1, RIBC1, MUTYH, PHF12, AKAP8, MRPL9, NUP62, NAA35, NPHP3, SF3A3, TRNT1, H6PD, SLC9A8, BTF3, SC5D, UPF3B, C6orf89, KRT8, CLSPN, TBC1D20, FAM117A, ZNF622, LRGUK, HDIP1,
C5orf63, EIF3M, MIEN1, ERMAP, TAF8, CLDN25, ZNF283, ZMAT1, DHPS, ETFA, TNPO3, CCHCR1, LIM2, G6PC3, TRAIP, ZHX2, ARHGAP18, HACD1, COX4I1, FAM131A, SLC25A10, RNPEPL1, FAM204A, STRN3, ANKRD50,
MRPL39, ZSWIM6, TLN1, ZNF324B, CIB1, JPT2, CCDC92, MED1, CASP9, ADHFE1, GLCCI1, MAP2K5, TBC1D10B, CBLB, HDAC11, C19orf47, ST13, ANKRD13C-DT, ISLR2, KLHDC3, JMJD1C, AGO2, SP8, EDRF1, INTS3,
KIF5B, CHMP1A, ZNFX1, RFFL, CFAP57, HNRNPC, PITX3, PCCA, ARMC10, RBL1, CDHR3, RTL10, PSME4, RHPN2, CP, CIAO2B, ZNF623, MC1R, SNX33, RBM42, TMEM39A, FBLN7, FZD4, TMEM272, DRC4,
ELAC2, PRR3, SDHC, NPDC1, RAB11FIP1, GNPAT, PTCD1, UTRN, CLTC, UBR3, VPS26A, SH3GL1, FBXL2, PSMD11, WNK4, ZNF281, MCFD2, DHRS3, MAGI2, GRB7, C2CD5, PNMT, CHN2, RABGEF1, ARRDC4,
DAXX, ITGA2, IQCB1, SNRPB, COQ10A, DNMT3B, F2, CADM4, SPDL1, HGD, LRRC42, HMGN1, RRAS, ZNF24, FUCA2, TXNRD1, PBX3, WDR45B, BTBD8, TOPORS, HDAC2, MAP3K2, SIKE1, TEX14, CYBC1,
TGOLN2, ZNF688, RAP1GDS1, PBX2, TMEM70, ZNF230, TRAF1, CDC5L, RSBN1, TXNIP, ERLN, WDR20, MGAT4A, CLDN1, GART, SNRPG, PRR15, NOL4L, RIMOC1, RPL35A, TTLL5, SCFD2, NUP107, TXLNG, MPI,
ZBTB21, SFXN4, RNF113A, SF3A2, CRYM, YBX2, ITPRIPL1, MISP3, RFC3, GBA2, MBNL3, PAIP2, TLCD2, AEBP2, PRPF19, GON7, SHARPIN, SLC35B1, NTHL1, SOX7, NBEAL1, C18orf32, TBC1D9B, PLCXD2, C2orf81,
CD19, SNAPC2, RPL17, PLK4, DNAJB12, ZFP1, DNTTIP1, PARP3, EIF4B, GRM2, BRD9, C12orf60, PRMT7, SKI, DDX54, POC1A, C2CD4A, EXOC1, CAT, RPLP2, SPRED1, ASB4, F10, FAH, QSOX1,
PACS1, SCPEP1, MYO1A, EXTL1, UFSP1, RAD51B, STK4, SLC26A6, NUDT4, DENND10, PRR14, CUL5, KMT5B, CCDC134, TOB1, LOC112694756, TLCD3B, MAPDA, LRRC56, ZPR1, ACADSB, ARHGEF11, BRI3, SPEF1, LYPLAL1,
CBLC, CBR4, CALU, GABARAPL2, SECTM1, HK2, ETV6, FAM186A, RFXANK, ZNF554, PRRC2B, TSEN34, MAPRE1, ATF4, SRP9, ZNF746, ZC3H14, TIMP3, ZFYVE21, STARD7, PPP2R5E, SLC25A16, HAT1, TM9SF2, CFL2,
SMIM5, LAMP1, VAMP2, GPS2, EIF4EBP1, TMEM41A, HLA-DMA, NUP155, FAM117B, CREBRF, EDEM3, ZNF776, DNAJC24, MVB12A, RNPS1, M6PR, EXOC7, PLEKHA5, PLEC, CHCHD7, CORO1C, CSPP1, ASF1A, PTBP3, CARMIL2,
TMEM203, RRP9, ISY1, UACA, TRA2B, CARINH, TGFA, MTX3, COPA, KLHL2, MICU3, CENPI, BPHL, IL6ST, YTHDF1, IZUMO4, ATF6, ERCC8, RPL14, TAB2, TMEM132A, RABGAP1L, FOXA1, MPC2, GSTK1,
ZNF575, DDX46, SLC7A7, APPL1, MIER1, PRR11, MEIG1, SCARB2, DPY19L3, SENP5, ISOC1, MBD1, TINAGL1, DHRS13, SSBP1, ZMYM6, SLC9A6, NOL11, RACK1, NABP1, AGPAT3, RBPJ, ZNF775, TEX9, TNRC6C,
PHF5A, ENOPH1, KCTD10, GAB2, HNRNPD, DENND4B, MCL1, B4GALNT1, BFAR, INHBE, FRAT2, FAM114A1, DNAJB9, RUFY1, COX6B1, SYP, CAMTA2, BICDL1, GIGYF2, VPS13D, VCL, SELENBP1, FBXW7, LRP12, NOC3L,
NUP205, SLC12A4, CD63, ZBTB20, SLC25A6, ZNF621, REXO1, VGLL4, AHSA2P, VPS37C, RESP18, RAVER2, FAM111A, SELENOF, MTRFR, ZNF317, SFT2D3, LATS1, CHD2, DVL1, RCC1, C6orf136, ANG, RPAP3, RGL1,
LAMA5, CEP350, IGF2BP3, VAC14, CFAP97D1, CD99, ZFPM2, LRIG1, PIAS4, NCAPG, MCOLN1, REXO2, SHANK2, GIGYF1, METTL16, KIAA0753, FNBP1, HMGN4, BAMBI, NQO1, LNX2, SCAND1, THRAP3, POLR2B, NHERF1,
ATXN10, MYL11, RBX1, EIF2B4, ASPSCR1, RBM26, GXYLT2, RPH3A, ILF2, ZNF473, LSM6, RRP36, VWA7, SEC31A, SNX3, LRPAP1, NR1D2, POLK, GLIS2, MYG1, CRYZ, RPS6KB2, PLCH1, ASXL1, CENPM,
ATP13A4, PRPF8, DCAF7, GDF9, PCNX3, UBXN7, DDX27, DRC10, CDNF, YWHAE, RNGTT, SERF2, CD68, DAPK3, DYNC1I2, MEF2A, TGFB1, NEMP1, DPY19L4, RAG1, CNNM3, SH2B3, GOSR1, MYO19, H2AC21,
CCDC121, TRAM2, ZNF747, BFSP1, MRPL50, FAABTP, MAPK1IP1L, SEC23IP, TNS1, TUT1, RABGAP1, RPRM, HMBS, SKIC8, TBX6, RABEP1, GORASP2, POFUT2, FBXO5, RNF24, USP30, AK9, RNF128, PAFAH2, THYN1,
CLDND1, COQ10B, RIC1, LYSMD1, CENPN, FNDC3B, SLC9A1, AUP1, MRPS26, RPL22L1, DHX15, TCP1, SLC8A2, TRAF6, CUL7, MFSD1, TMEM106A, TRAPPC2, PTPN9, FOXO1, NFE2L1, ACSL3, KATNA1, LDAF1, CTDP1,
GTF2E1, RHEBL1, CTXN2, TMSB10, FABP1, SART1, BRK1, PSENEN, ESPL1, RBM4, ZSWIM1, CENPO, LRRC28, SMG7, MRPL2, DENND4C, VRTN, ASAP1, SIAH2, SSNA1, SCAND3, C19orf48P, FBXL13, MXI1, TENT5B,
DSTYK, INSIG2, RORA, LY75, NXPE3, DYNLT1, RTBDN, MAP1A, CADM2, EEF2, PDHB, CHEK1, DPYSL4, HINT3, SRSF5, CAAP1, CTSA, FBXW5, BAG5, MAP4, CAB39, SOCS1, NUDT21, ALDH7A1, GCA,
TGFBR2, RPL6, CBLL1, KDM3B, IPPK, ZNF197, RAPGEF5, NUDT19, ZNF627, KIF2C, EEF1E1-BLOC1S5, PPM1D, PTPRF, CPEB2, RPS27A, NARS2, SLC26A2, DBT, ADPRHL1, UBR7, CES2, TAF6L, CHCHD6, ZNF626, MRPS21,
TBC1D19, TRIM23, STX7, REXO5, TMA16, KISS1R, CDK1, PARD3, EAF2, UBA1, OGDH, NOL3, PAFAH1B2, PPP1R13L, CEP68, TTC39C, VMA12, SMIM8, TCF19, TMED2, PHB2, MAN2B2, AIDA, C9orf72, DRG2,
BATF2, CCT3, CDK13, SH3YL1, METTL5, APPBP2, CEP44, MRPL36, PFAS, ATG3, ZFAND1, CDK5RAP2, PHF1, RALA, NDUFA9, MED11, UQCC4, NFE2L2, CALM2, TRMT2A, MTUS1, RAPGEF6, MRPL47, FAHD1, GOT2,
AGTRAP, PSMG2, LSM14B, CRBN, NCAPH, BZW2, CCDC15, PIWIL2, N4BP2, TRADD, FOSB, FASTKD2, LRR1, ZNF33A, NCOA3, RPL28, ABITRAM, MRPL16, ANXA6, POLR3H, THRB, EVA1A, RINT1, NIP7, ATAD2,
USF1, BLOC1S1, CNOT8, NAA20, GDAP1, INTS11, ABHD11, PLEKHH1, UBE2I, STOX1, SVBP, SENP7, MSRB2, COMMD4, CHUK, TMEM218, DIMT1, RNASE11, SLC18B1, EWSR1, FOXJ1, IK, PYURF, PRPF3, CZIB,
SAP130, TMEM65, GAMT, CD320, BBX, CRYL1, TBC1D8B, APC, BRD2, DLG4, CYTH1, ITIH1, EFNA4, SLC39A4, ATL2, GMPS, MAFG, TBC1D24, RPL7, PPP2CB, CCNG2, ASF1B, WDR27, MKRN3, ORMDL1,
PIK3C3, ATP5MF-PTCD1, ZNF799, B9D2, SF3B6, AP3M1, RNF138, RP9, SH3PXD2B, ODR4, GTF2I, SLC34A1, LRP3, PDE7A, ARF5, PCBP4, SLC51B, AANAT, ALDH5A1, ZNF561, SKA2, UCHL5, DENND2B, RIPK4, PPP1R3E,
FGF18, TUBGCP4, DDOST, ATP8A1, NAPEPLD, AVL9, DEDD2, RSBN1L, PLPBP, POLR2K, AACS, CAPZA1, DBF4, ZC3H15, TMEM106C, PRSS27, ARHGAP1, VPS8, SERPINF2, RRM1, SCAI, LIN9, KDELR1, C2orf69, LRRC23,
C17orf113, ID2, CNOT11, XRRA1, KIDINS220, HPS1, PCBP1, YPEL3, NDEL1, C5orf22, SERPINA11, TONSL, ZNF821, ZNF600, TBCE, ITIH2, CCDC61, TOB2, ABCD4, MCEE, PPIA, SASS6, PLXDC1, SOX18, PRKCQ,
UROD, DNM2, RELCH, EDEM1, SMYD3, GINS1, TRIM52, NDST2, DGKQ, H2AC11, WDR77, KSR1, ZNF616, SNRNP70, MTCH2, KBTBD4, TTC23, MTMR4, DDX51, UNK, DNAJC27, TERT, IFT38, ABCD3, LIAS,
FANCA, RNF103, SPACA6, GPR78, BDH1, ACAA2, TRIM16, TSNAX, METTL4, RANBP9, ANKMY1, PRR14L, CDKN2A, TAF1A, USP54, MBTPS1, UGGT2, MED27, CENATAC, SLC35B4, SMAP1, PURA, ARHGAP21, KLHL5, HILPDA,
ZNF404, MAP4K3, TRMT6, PPM1G, RNF111, NLGN2, TOR2A, EDN1, MOB4, BIVM, INTS8, CHDH, BMPR1A, TTC21A, C1QTNF6, KATNAL1, PPP2R2A, ARL16, PSMD13, SLC12A2, EGR1, ZC3H12D, EXOC5, TNFRSF10D, PCK2,
PPWD1, MARCHF5, NRDC, PEX11B, PRICKLE3, TAF5L, SEC22B, HEMK2, CENPL, ELF2, CMSS1, B3GLCT, KIF14, AKAP7, CSNK2A1, CCT6A, EGLN2, RAB27A, SNURF, SMNDC1, SYVN1, ZFP69B, MAGI1, OSGEPL1, PATL2,
CUL4A, SAAL1, ZFYVE16, ZNF654, GAS2, VEGFA, TMEM245, TTC17, PUM2, SYNJ2, C3, PHPT1, SAP30L, ZMYND8, RHOJ, CFAP61, NANS, LDLR, USP27X, DCAKD, ZNF268, IFT172, PSTK, SF3B3, RPS29,
MON1B, TOMM22, DNAAF19, TNFRSF14, TIMM23B, AFDN, CSTPP1, ETHE1, ERICH6, ABHD14A-ACY1, ZC3H3, HSPA4, API5, HSPA9, UBE2S, C9orf85, ATP2A2, PLD2, PHB1, WDFY2, VPS37B, UMPS, IL32, BPIFB2, SCCPDH,
MAD2L2, NELFA, NDUFS7, SNIP1, ANKHD1, KCTD3, SNAP23, DHX34, ANKFY1, COX5B, ZKSCAN7, RAB11FIP2, UPF3A, PCM1, PRC1, SPRYD3, LIN7C, NEURL2, RPTOR, ZBTB18, CERK, ARL4A, LARS1, LIPT2, ANKRD40,
RBM6, AZGP1, KCTD6, ADRM1, VTI1A, LIG3, HGSNAT, LSM10, SHC1, FBXL8, BECN1, MATCAP2, SENP6, RPS6KL1, SMIM24, RIT1, BZW1, ZDHHC4, NCSTN, INF2, SLC16A5, RIC8B, FASLG, RFNG, SZRD1,
SIX4, ERBB2, WDR38, DHX37, ZNF653, ATP5IF1, ZCCHC8, DGKA, EPRS1, RAD51, HINFP, NMT2, SPINK5, JMY, ZNF721, NTPCR, GUCD1, RAB35, CCDC125, RPS2, CTCFL, ZNF367, NOL10, ZBTB12, EIF2AK4,
SNRNP40, MINPP1, MATK, CDC42, PPP5C, BRINP1, GLS2, RPUSD1, SLC25A3, AIP, DGCR8, WBP1, SLC7A6OS, MCM5, GTF2H4, LSG1, EFR3B, ARIH2, DAGLA, EML2, ACBD3, EEIG2, TXN2, GYG1, ADCY4,
MBD6, ZDHHC1, ENOSF1, ZSCAN12, CBX8, CFAP54, SERINC1, ZNF783, SPOCD1, AMT, PSKH1, SERTAD1, SYS1-DBNDD2, SLC20A2, TDRD7, OSBPL7, CHURC1-FNTB, DUSP9, PIGC, HBEGF, ZBED4, RECQL, GTF3C3, NKAIN4, GDPGP1,
PTCD2, PEX11A, LGALSL, RBM39, KLHDC8B, RAB2B, SLC66A2, RPGRIP1L, NKD1, CBY1, NUDT1, PTCH2, POLL, KHSRP, SPC25, GAR1, MARCHF4, UBE2D3, NRF1, ALKBH1, FBXO24, ZNF558, IQCH, MAML2, BCL7C,
RPS6KB1, DERPC, RAD9B, C8B, ELK4, SMAD3, CLCN7, PI4K2B, FCSK, NEMF, FAM168A, DPH3, SPAG9, NT5M, ERP29, HMGA2, MTCL2, SATB2, CBX3, ALG2, TRMT1L, TUSC2, ZNF639, AFMID, PPP4R3A,
MRPL14, TULP3, SHPRH, ARHGEF37, ARHGAP40, P2RX6, CSTF1, PTGR2, CEBPE, ALKBH6, ZBTB7B, DRC8, RPN2, ADD1, OSBPL9, CORO1A, MMS19, FNDC8, PIP5KL1, TRAPPC2B, RNF216, CHCT1, DGKG, BAG2, MRPL1,
GPBP1L1, SUSD6, ADK, CANT1, MZT2A, WIPF2, ATP5PD, SENP1, METTL22, RAMAC, ABHD8, TGIF2, HEATR5B, PPP1CA, IQCN, HNRNPUL2, ARL2BP, CHRNB2, NEDD4L, GDPD5, ARID4A, RMC1, ZNF624, STK10, C19orf25,
OXSR1, HMGCR, MFF, SUGCT, SDAD1, NCAPD3, GAN, TRIM56, TMPPE, ITM2C, ADGRA3, PCED1A, LSM8, DENND1B, CRTC3, GFM2, RIOK3, TPX2, PPM1J, SYNJ2BP, RAD23B, KCNC3, PIGY, KIF18A, RTN4RL2,
STAMBP, UBXN2A, HDAC3, ANO7, CPS1, FANCG, HHATL, CTU1, COPS8, MRPS7, GARS1, SDHD, MYBL2, LASP1NB, LTO1, CLIC4, KPNA4, HEY1, COL20A1, OSGIN2, SLC44A1, ANKS3, FCF1, SCO2, TEDC1,
RASA1, CREBBP, PHYKPL, APOOL, CFAP410, BCL2L2, ZMYM5, SET, DCTN6, H3-3A, ANO6, CDC25B, INTS4, BRPF1, MSMO1, TNFAIP3, KLHL23, GCFC2, HELLS, ZNF337, FAM228B, TUBB4B, DCP1A, BTBD19, CYB5D1,
SHKBP1, GPR155, ZC3H7B, GNA13, SLC35G6, RBAK, MORN2, TPM1, FAM199X, ERFE, SBNO1, SMPD4, CALR, LAMTOR2, PPIF, MLKL, RABEPK, OGFOD2, PCTP, TMEM258, SOCS5, BTG2, ARRDC2, GRINA, SLC31A1,
SLC66A3, MORC2, VEZT, EPHB4, POGLUT2, MRPL24, NUTM1, WDR91, TMPO, NAXD, SMARCD1, ZNF250, PRIM2, EIF5, CDK8, ACO2, DMGDH, CTNNAL1, KIAA0319, SLC41A2, ZNF70, TMEM141, HSPB1, MAFK, COQ6,
LNP1, C1orf50, PIGU, NEDD8-MDP1, PRKAR1B, GAPVD1, USO1, DDX49, PGPEP1, WDSUB1, APIP, AKR1D1, COXFA4, FAM20A, FTSJ1, ASGR1, WDFY1, SELENOW, ZNF92, GPCPD1, SELENOO, UBQLN1, YRDC, SLC1A5, MTMR12,
RAB30, MED26, PUM3, BPGM, TMEM175, RPS10-NUDT3, SLC25A40, POLR1F, COG7, CTTN, HNRNPH2, SWAP70, NKAPD1, PTPRS, AKIRIN2, CCDC142, RPS10, BRD3, PIERCE2, TTI1, ZNF764, SCAMP2, TMCO1, MSRA, SIPA1L3,
MIB1, SNRPF, BLM, NPW, TTLL13, TMED7, SFR1, PEDS1-UBE2V1, UBAP2L, FOXA3, NDUFC1, PDRG1, ODAD1, LCAT, PPP1R12A, ZNF205, RBM15B, BBS1, PEX6, KCNB1, SIL1, ACOX1, SUCLG1, RABAC1, OTUD3,
TOR1AIP2, MRPS10, POMP, SSH3, TRIM25, ZNF675, STXBP1, BCDIN3D, TRIM15, CDC37, FAN1, SYCE3, TMEM123, TTC5, ZNF69, AVPR1A, CCDC85B, ZMYM4, NF1, AIMP2, FUT5, TNFRSF12A, FANCB, EPB41, ARPC1B,
HS2ST1, SLC60A2, ZC2HC1A, SENP3, SPCS2, MRPL46, ANKUB1, PIK3R3, ARSK, SHC2, SGO2, TRIM5, SKA3, HARS2, ATP6V1H, DDX39B, CTTNBP2NL, RPS4Y1, FZD5, GLTPD2, UGCG, ZKSCAN3, CFLAR, SLC36A1, TDRD3,
INTS9, NFE2L3, GUK1, TRIM41, DRC3, ZNF354B, TMEM177, BIRC5, ELP1, CLK3, HCFC2, NME1, HNRNPUL1, KLLN, CRADD, NAA30, EHMT1, IFT22, KMT2D, LRRC14, RPS11, IFI6, TEAD2, POLR2J, AK6,
DYRK2, C17orf100, HS3ST3B1, POLR3B, SGO1, RIMKLA, ZNF260, EPS8L3, RNF146, ZFP90, FADD, USP35, BRMS1, NKAIN1, MGAT2, EMC2, CD59, MON1A, KAT2B, GPT2, IDH1, C15orf61, APOM, ALDH1A2, DCBLD2,
TIMMDC1, TRPC1, ERGIC1, PLD1, TTC3, MGST3, RUBCN, MTA2, CEP135, WWP2, PWP1, KIAA2013, LRWD1, DTX4, HSD17B11, EMG1, MZF1, MBD3L1, ARID5A, OTUB1, CLN5, KDM3A, DDX18, RBBP5, PRRG2,
OPRM1, DLX2, HROB, EP400P1, TRIB3, PSME1, BRWD1, FAM187A, NUMA1, USP37, LRRC75B, ARHGEF2, PIMREG, PJVK, KPNA6, AJUBA, MICOS10-NBL1, ROMO1, TMEM131L, ACSL6, PPP6R1, TMEM256-PLSCR3, INO80, EIF4E2, GID4,
IFNGR1, KLF15, NEIL1, MAP3K1, ZNF408, BLVRA, CCDC57, ENGASE, RB1, RNF19B, TMEM214, KIFC1, MASP2, EIF6, CDCA2, LMBR1, DTD1, DUSP19, RHCE, CAND1, DISC1, NECAB3, AFG1L, FKBP5, ARPC1A,
HPCAL1, SLC12A1, ZNF878, ADPRM, PROSER2, CNPY4, MRPS22, SPEN, HAUS6, TMED8, RBP4, RGS12, PDCL3, RAB34, UBAC1, SULT1A2, CAP2, SYF2, ZNF782, NDUFS6, ARHGAP12, KRABD2, SRSF1, PEX19, C14orf93,
BMP2K, ABCB6, POGK, CXADR, KMT2C, E2F5, SERPINA9, MRPL42, CEACAM5, LYSMD3, RING1, NUTF2, PRELID3A, CCDC126, SLC6A11, SEPTIN8, TMEM170B, MEPCE, CC2D1A, WDR54, RBSN, MOCS1, APPL2, NOP14, FNTA,
NDUFA3, ORC6, TBP, DLGAP5, STX16, ZNF440, LRRFIP2, C9orf40, MOSPD3, GAS2L3, DDX31, GMNN, NOXA1, NDUFAF2, MAN1A2, ABCB9, ZXDC, ZNF304, WDR25, BICRA, TBXAS1, ATL1, RGCC, NDUFC2-KCTD14, TRIR,
USP49, SLC25A4, ABHD18, CDC7, GTSE1, TM2D3, LUC7L3, THAP4, RFC2, UGGT1, STK36, BAG3, PIGZ, NDUFB3, MTREX, COIL, SLC4A2, CYC1, SUGP2, MPC1, ABHD17B, SORL1, PHF21A, MYPOP, TRIP10,
ZNF525, LEPROTL1, RPLP1, ASAP2, RAB33B, MSH2, IL5, PLPP1, AMN1, ECI2, AGFG2, DUSP7, NSD2, WIPI2, H1-4, THAP12, MLH1, SMCHD1, MYO6, CLDN7, PPP1R3C, DCP1B, THAP11, VAX2, ZNF548,
SLC25A5, CAMK2N1, OAZ2, RNF38, QTMAN, PXT1, NDUFS4, TRAPPC2L, GPR39, RPS15, RFX7, WDR1, UBR2, MKI67, SS18L2, TESK2, TLE3, GLYR1, DCAF16, MTMR2, HPS3, GTF2H3, PSD4, USP2, B4GALT1,
ZBTB11, SLC17A7, APOC3, MTARC1, PAH, PPARG, CRYGC, FARP2, ZBTB49, TRIM28, POLB, GOLIM4, DNAJC8, MIF, LYRM4, BLCAP, CTSC, DUSP6, KRT10-AS1, CLPX, MAVS, CCDC83, NPRL3, VNN1, TYMP,
NFYA, AMFR, TRMT10B, APLP2, CCNJL, MROH8, PCSK7, PIGH, TTL, DPH7, TIA1, PHLPP1, ZDHHC20, ST6GAL1, VASP, USP33, ARHGEF40, LIN28B, DVL3, BEST1, RAB18, SLC25A32, RPL34, CENPU, PEBP1,
WDR73, CCT5, UBXN6, LPIN2, SLC43A2, SORT1, DLST, DNAJC19, ZNF790, MARCKSL1, HELB, SNU13, USP6NL, PLEKHA1, USP18, NR0B2, SPATA24, PHF20, TP53INP2, CDKN2D, IRF2BP1, GNA12, CLCC1, NDUFB6, MSH3,
LIN52, ARID3B, MED31, MTIF2, C10orf143, INTU, LMNB1, SLC7A2, DNAJB2, RNF141, EVL, INAFM2, SRSF2, PFKFB3, MAU2, FOXP4, LTV1, ZNF580, JRK, RAB8A, PGBD3, PATL1, GEMIN6, TMA7, RNF168,
TECPR1, IDH3B, TZMP1, POLR3C, PPIB, PPP2CA, CBL, INPP5K, CHD8, TMEM150B, ERF, TEAD1, ETFRF1, WARS2, STIM1, RNF19A, ABCB10, GNAI2, PAXX, CD22, NGRN, LRP6, TMOD3, MDM4, CYB561D1,
NOL6, RSF1, GANAB, LANCL2, LTN1, RPL36A-HNRNPH2, CACNB1, TSR3, TIMM23, RAB20, CACYBP, GFUS, IFT122, ANKLE2, SLC25A1, NUP50, NEIL2, LACC1, DSE, HEATR1, CCDC146, DYNC1LI2, ACYP1, SCLY, ELP4,
LMTK2, MMD, MAPT, UBA3, CCDC34, SH3TC1, UBE2Q2, MCMBP, ATP5MF, COA7, KDM1A, NEK8, SCG2, RAD1, RIDA, TRIM8, UBE2G1, CEP41, AXIN1, KANK2, CHAF1A, CPLANE2, YES1, TUBE1, GLUL,
ARMH3, IGFLR1, CPEB3, MAP1S, ABCA3, PPTC7, ALKBH8, ADGRB3, HAUS2, GPR19, FOXQ1, ITPKA, TAOK2, FBXO8, CDR2, KYNU, EXOC8, ZZZ3, TSTD3P, PTK6, ANGEL2, SP140L, APEH, ZBTB44, ZNF695,
SHB, CNOT6L, DNMT1, TMEM259, SMC4, TIMM10B, TMEM50B, TNFAIP8, ESR2, RNF185, OFD1, PSMB7, SPRED2, EIF1AD, TIMM44, DNASE1, TMEM230, RAD51C, RAB11FIP3, LMLN, OGFOD3, MAP2K6, TRIM37, RAP1B, RRP12,
MUC1, TMEM179, NUP35, AARS2, SNAI3, ANKRD39, XRN1, MSL1, GALM, TRNP1, UGT2A3, CARD8, PLLP, GSK3A, OSER1, LDHD, ZNF300, PLXNB2, CCNT2, GNG3, PODXL2, ABHD12, ALG10, MSTO1, NHERF2
